Gene set: ENTH/VHS
Species: Homo sapiens
Database: Harmonizome dataset InterPro Predicted Protein Domain Annotations
Link: https://www.ebi.ac.uk/interpro/entry/IPR008942
Set type: protein domain
Association: protein-protein domain associations by sequence similarity to domain signatures
Measurement: association by computational motif search

Genes (27):
- CHERP (calcium homeostasis endoplasmic reticulum protein)
- CLINT1 (clathrin interactor 1)
- ENTHD1 (ENTH domain containing 1)
- EPN1 (epsin 1)
- EPN2 (epsin 2)
- EPN3 (epsin 3)
- GGA1 (golgi associated, gamma adaptin ear containing, ARF binding protein 1)
- GGA2 (golgi associated, gamma adaptin ear containing, ARF binding protein 2)
- GGA3 (golgi associated, gamma adaptin ear containing, ARF binding protein 3)
- HGS (hepatocyte growth factor-regulated tyrosine kinase substrate)
- HIP1 (huntingtin interacting protein 1)
- HIP1R (huntingtin interacting protein 1 related)
- PCF11 (PCF11 cleavage and polyadenylation factor subunit)
- PICALM (phosphatidylinositol binding clathrin assembly protein)
- RPRD1A (regulation of nuclear pre-mRNA domain containing 1A)
- RPRD1B (regulation of nuclear pre-mRNA domain containing 1B)
- RPRD2 (regulation of nuclear pre-mRNA domain containing 2)
- SCAF4 (SR-related CTD associated factor 4)
- SCAF8 (SR-related CTD associated factor 8)
- SNAP91 (synaptosome associated protein 91)
- STAM (signal transducing adaptor molecule)
- STAM2 (signal transducing adaptor molecule 2)
- TEPSIN (TEPSIN adaptor related protein complex 4 accessory protein)
- TOM1 (target of myb1 membrane trafficking protein)
- TOM1L1 (target of myb1 like 1 membrane trafficking protein)
- TOM1L2 (target of myb1 like 2 membrane trafficking protein)
- U2SURP (U2 snRNP associated SURP domain containing)
